Factor: NFYA (nuclear transcription factor Y subunit alpha)
Species: Homo sapiens
Database: ChIP-Atlas target genes
Method: ChIP-seq peaks within 1 kb of the transcription start site, averaged over public experiments; at most 1,000 genes are listed

Genes ranked by mean peak score (1000):
TRAF2, TOM1L2, DRC3, AK2, CHCHD6, SPATC1L, ZSWIM3, ACOT8, ABHD2, PRKACA, FAAP24, CEP89, GATAD2A, PODNL1, DCAF15, TEPSIN, NDUFAF8, ALKBH7, SLX1B, SLX1A, BOLA2B, BOLA2, TMEM160, RAB3A, BOLA2-SMG1P6,
NCDN, KIAA0319L, XAB2, GPR108, MAF1, DNM2, ZSWIM4, PROSER3, HSPB6, RAB5B, HNRNPC, RFX1, FLAD1, FBH1, ANKRD16, EIF2AK3, CCDC61, RFWD3, TOP2A, TMEM94, SARNP, ORMDL2, PRR14, OSBP, DCAF7,
DCUN1D4, H2AZ2, ISOC2, ZNF564, ZMYM2, HYCC1, ZNF687, MTMR12, ZMYM5, ACAP2, SLC25A42, KDM4B, NLK, SP2, PCLAF, ADD1, ATP5F1B, ZNF77, CENPA, LRCH4, FBXO24, CYTH2, TTBK2, HNRNPAB, IARS1,
RBM27, EIF4A1, GLRX5, SLC25A25, NAIF1, SPAG7, JUP, EVI5L, MTFR2, FRYL, TUBB4B, ZFYVE21, XRCC3, PPP2R5A, CANX, SPSB3, TOM1, ATF7-NPFF, ATF7, YJU2, STT3A, CEP131, NFATC2IP, RAB11B, TMEM161A,
TDRKH, KHSRP, COQ8A, CNEP1R1, DDX39A, MPV17L2, SPRYD3, ANKRD39, KAT7, ZSWIM1, BCAS3, STIP1, CHLSN, PTBP1, HBP1, PGP, LOC101927572, ALKBH6, GATAD2B, SHKBP1, KLHDC10, DOLPP1, DDA1, ARRDC4, DAPK3,
SAP30L, PRRC2B, MTOR, CIC, ACTL6A, CCNL2, MPND, CKAP5, RPL18A, GID4, ATPAF2, DDX49, COPE, RGS9BP, ANKRD27, TCF3, ZNF691, SDF2L1, TXNDC16, GPR137C, PANK2, ZNF654, CGGBP1, HDGFL2, TCERG1,
P4HB, PHPT1, MSMO1, TRAFD1, KIF1B, YIF1A, ZNF574, OSBPL2, SP1, PACSIN2, TMPO, GOT1, LENG1, KMT5C, G3BP1, PABPN1, MSANTD4, KCTD2, ATP5PD, OTUB2, RHPN1, CHD6, DDX19B, AARS1, CALR3,
C19orf44, KAT6B, PIN1, CDC23, RFX2, ANP32E, CCDC66, ERCC2, SPC24, COPZ1, IP6K1, ZSCAN32, ZNF174, SLC26A2, MTMR4, KLF5, PRPF40A, ARL6IP6, STK11, HNRNPL, SPTLC2, CALR, RAD51B, UNG, CDR2,
RUVBL2, GYS1, AP3M2, ATP5MC1, JPT2, RTN4IP1, QRSL1, ARID4A, VCP, CNOT3, GLCCI1, ACYP1, CCDC77, CAMTA1, KATNB1, OGDH, RNF34, SFXN5, INTS3, MANF, FDFT1, TMEM60, PHTF2, HOMEZ, NUMB,
NFE2L1, ELMO2, ZNF143, ZBTB3, RECQL, GOLT1B, RAB4B, TMEM45A, ZNF775, WDR81, ABCB8, BPGM, AP2A1, RNF5, AGPAT1, SKA2, PRR11, PRADC1, CCT7, GOLPH3L, CNOT1, BCL2L1, MYH9, RBM42, TMEM53,
ARMH1, CNPY3, JPT1, ZNF774, ANP32A, C2orf42, UGP2, RPLP0, DNAJB5, YWHAQ, HIBADH, FYN, DCTN4, UVRAG, HGS, ARL16, UBALD2, KCNAB2, POGLUT2, BIVM, TYK2, KPNB1, LTN1, ENSA, TOMM40,
HNRNPUL1, LMAN2, NF2, SLC25A28, CCDC137, MYH10, GBF1, ATG9A, ANKZF1, PNKD, AAMP, BAZ1B, STAT3, RAB40B, ERI3, SCAI, MRTFA, PNPO, PAF1, SNRNP25, POLR3K, KANSL2, MLH1, EPM2AIP1, INPP5B,
STPG1, NIPAL3, EHBP1, VEZT, FGD6, CEP152, TCF19, CCHCR1, TPCN1, DRC10, ZNF8, PWWP2A, ABCA7, CHAF1A, MACO1, C22orf39, ANKHD1-EIF4EBP3, ANKHD1, CYLD, SRP9, WDCP, PPIA, DROSHA, C5orf22, CFAP43,
IBTK, DDOST, PDP2, VRK1, PLAG1, CHCHD7, YJU2B, LRRC45, CENPX, POC5, RTN4, HSPA5, ZC3H6, LIN37, SNRPF, RPN2, MROH8, SHC1, CKS1B, WHAMM, NEMP1, MARCHF2, RRBP1, FAM76A, HACL1,
BTD, RSBN1L, LAMTOR4, SLC39A3, PPP2R5E, ELOC, TMEM217, TBC1D22B, MED24, BRPF3, SLC25A19, RAB5C, MLLT1, C9orf85, ABHD17B, EXOC4, ZNF555, PGD, MIIP, PDE6D, COPS7B, EIF5, SPC25, TANGO2, KCTD9,
CDCA2, CDKN3, KANK3, TICRR, ARL17B, ARL17A, HNRNPR, MORN4, AGPAT5, CREB3L2, USF3, SFPQ, STIL, MVD, TNRC6B, TBC1D10B, MYL11, HMGCR, PHB1, TMEM38A, SMIM7, ASF1B, CEP68, UBP1, TTLL5,
ERG28, FBXO8, CEP44, FBXO5, MXD4, RAB8A, PRMT1, GRK6, STK40, AMD1, TMEM218, HMGCS1, ORC2, MPHOSPH8, ETV5, RBM15, MTR, PCNX3, IMMP1L, ELP4, NDUFB3, HYCC2, CKAP2L, PSMA5, GNA12,
IFT27, WBP1, NEK10, TEDC1, PSMD4, FMNL3, KANSL1, LCA5, OS9, CCNG1, NAP1L4, LSM4, LAPTM4A, ANKRD54, MAP3K3, RUVBL1, POLRMT, FICD, METTL13, ATP5IF1, ZNF436, MEAK7, TSACC, CCT3, OGFOD1,
NUDT21, CEBPG, PCYOX1L, TCP1, MRPL18, WBP1L, MCM3, BUB1, SEL1L, RERE, DIAPH3, TPRN, RBX1, NARF, HLTF, ARVCF, BMAL1, NGDN, NUDT2, KIF24, SMARCA2, KMT5A, MED30, SIRT2, NFKBIB,
ADRM1, PPM1K, CHCHD2, FAM117A, PDXP, COQ7, RBM4, GTPBP1, RBM14-RBM4, RBM14, LINC02210-CRHR1, PGAP2, ONECUT2, ACTR1A, TMEM205, CCDC159, ACTR1B, XPO1, LCMT1, OPA3, SRGAP2, RUMY1, MSH5, TMTC4, RMI1,
HNRNPK, ZDHHC16, EXOSC1, TP53BP1, SYNGR4, FDPS, YBX1, DPP3, HEXIM2, PLPBP, CDK5RAP3, ZBTB5, RPS6KA5, DGLUCY, AGFG2, OXSR1, NMT1, DCAKD, STARD3NL, MVK, H2AJ, ZBTB9, SWSAP1, PMF1-BGLAP, PMF1,
SF3B5, GLO1, IER5L, FKBP5, USP16, KCTD7, NDUFS8, ABL1, ERAP1, FOXK2, C10orf143, ZSCAN20, FAM222B, UBE2T, EDF1, SELENOI, ADGRF3, SP3, MPZL1, PAIP2B, AKTIP, ILF2, DHCR7, HSP90B1, RNF13,
DNAAF3, CNNM2, ZNF526, DEDD2, NCOA2, HSCB, CHEK2, WAPL, HAPSTR1, RPL13A, FAM204A, RASSF7, LMNTD2, ZRANB3, R3HDM1, AKAP13, BBS12, SSR3, SLC2A8, YPEL2, DAZAP2, FER, RUMY3, KLHL25, PNN,
SARS2, MRPS12, RPL36AL, MGAT2, RMI2, CHD8, HINT2, OSCP1, ACTR2, WDTC1, RCL1, ETF1, MSTO1, GET3, METTL17, TRAF7, KDM4A, FNBP4, SUZ12, BABAM1, PIP4P1, SRGAP2B, RUMY4, ZNF367, MAMSTR,
BLM, CAT, HRAS, MAGI3, H2AX, SFXN3, PDZD7, UBE2C, STARD7, IVD, INCENP, CABIN1, TRAPPC6A, BLOC1S3, VIRMA, ZBTB7A, GGCT, NOL6, MRPL37, CYB5R5, RTRAF, PDIA6, HERC3, LIN52, ALDH6A1,
KLF6, ARHGAP19, COX6B1, ALKBH5, RRP9, PARP3, TROAP, TIMM44, BUB3, MON1B, ATP7B, ALG11, CEP41, PC, NRL, DCAF11, WASF2, HDAC4, TBCCD1, DNAJB11, MXD1, MRPL34, ABHD8, RCN2, PCNT,
C21orf58, PER2, MEGF9, ZFAND2A, SIVA1, MROH1, SOD2, ACAT2, HNRNPA1, CBX5, PPM1B, MAML1, FANCF, CYB5A, EFCAB14, TYW1B, ARL6IP1, EFNB2, RAB40C, NR2C2, TMX2, MED19, TSLIG3C, CREBRF, CNOT6,
WIPI1, SACK1D, AKAP8, CYCS, TULP3, ROGDI, NUCB2, LMBR1L, VPS35, GNAZ, ID2, PRR13, RAD54L, CREB3L3, ZNF628, DGCR8, GTF2IRD2B, PPFIBP1, SMDT1, CDC25C, PPWD1, CENPK, TMEM97, CDC25A, ZNF57,
RSPRY1, PSME3IP1, CHCHD3, TBCB, POLR2I, PRPF8, SRGAP2C, RUMY2, GTF3C5, MCM5, MAP4, ARL4A, BBX, FAM185A, HNRNPLL, TOMM40L, H3-3B, TPRG1L, DLGAP5, PMS2, AIMP2, WBP11, C12orf60, ELAVL1, ZNF17,
TPD52L2, TFPT, PRPF31, LMTK2, FKBP8, CDC6, ARMC1, HIP1, AEN, MIEF2, RPS2, SRPRA, FHIT, SLC39A1, CREB3L4, SNRPA, ACTMAP, MDC1, SPRING1, RNFT2, CENPM, RNF181, CEP164, TTF2, C16orf95,
SAMD4B, ZWINT, NFYC, SUN1, TECR, DNAJB1, RWDD1, PPP5D1P, CALM3, OXR1, PKNOX1, PXMP4, NUCKS1, ENO1, MNS1, MARCHF3, ZCCHC17, SNRNP40, SRM, RPUSD3, SETD5, STX5, TESK2, PDIA4, L3MBTL2,
PLIN3, TTC16, PTRH1, TOP2B, THAP9, SEC31A, MATCAP1, PDK2, SEPHS2, HMGB2, GOLGB1, TYW1, UBN1, GLYR1, TCTN3, CCNJ, SETD3, CCNK, ZNF211, DNAJC14, H2BC15, H2AC15, FEM1A, TPX2, ZBTB18,
SIN3A, WDR89, ANAPC5, AIRIM, INTS4, SBDS, HHIPL1, CCDC85C, MSH2, WDR25, WARS1, ITSN1, CRYZL1, CEP85, EIF2B2, CALU, RRAGC, SQLE, CCDC146, MPRIP, CFAP20, EMC9, TMEM256, GART, PHF20,
ELAC2, ZNF785, SORT1, PAN2, CDC20, UBE2I, WDPCP, MDH1, DYNLL1, DCAF4, BICRA, CTPS1, DUSP10, FCHO1, WDR6, MTRR, FASTKD3, NDUFAF2, ERCC8, WFS1, DPH2, MTHFD2, AP3D1, GINS2, CBX8,
HDAC11, WDR62, THAP8, HINFP, ZNF138, NPC2, ISCA2, CENPF, KBTBD8, SELENOO, ING1, PYCR2, WBP2, NUDC, MPC1, COX8A, STARD5, PPP2R1A, SLF2, EZH2, COQ8B, CYB5B, E2F3, GSK3B, ASPM,
IL6ST, ZCCHC14, PRC1, ING3, UBR5, CIT, HSF2, PRDM2, DBP, MRPL4, ZNF419, TECPR1, NUDT16, MCM10, NR3C2, LARP4B, SAXO6, FAM32A, TRIM68, ZNF776, ERICH1, MFSD12, RSPH1, CDKN2D, RARS2,
ORC3, RELCH, PIGN, BORCS6, TRIM45, PMS1, ORMDL1, TDP1, EFCAB11, DUSP7, CSE1L, ZBED5, DDX50, CCNB1, H2BC12, H2AC12, GINS4, DCBLD2, CKS2, KBTBD3, AASDHPPT, PSAT1, AZIN1, TFCP2, USP1,
ZNF324B, ZDHHC24, ACTN3, MEX3C, GRPEL1, PRDM11, RNF6, TRIM35, PTK2B, NABP2, ATP5F1E, PLCL1, XRCC4, TMEM167A, PSPH, CCT6A, ZDHHC13, TRAPPC11, RWDD4, FDXR, ZBTB7B, NEU1, GLCE, PAK4, OSBPL9,
DDT, LUC7L2, HSD17B12, HERPUD1, CCNF, ZNF443, TMBIM6, DICER1, RPUSD1, CHTF18, BRIP1, TXNIP, TENT5B, TNIP1, POLR1D, LNX2, TMA7, CCDC51, ZC3H7A, ANAPC15, NUFIP2, FAR1, MRPS30, E2F1, ACLY,
TMEM170A, OSBPL3, LMAN2L, SC5D, DERL3, AFG2B, GATM, ZNF101, LARS1, ECT2, ZNF444, LMO4, ZNF92, TBX6, OARD1, NFYA, CEP20, FAM161A, NBR1, HMG20B, RBM48, PEX1, PPP6R3, GNA11, SAMTOR
